Organism: Homo sapiens
Source: DisGeNET, all sources
Class: Mental or Behavioral Dysfunction

Score 0.1 to 0.3 (5):
- AQP2 (aquaporin 2)
- AVPR2 (arginine vasopressin receptor 2)
- BNC2 (basonuclin zinc finger protein 2)
- FA2H (fatty acid 2-hydroxylase)
- RNF168 (ring finger protein 168)

Score below 0.1, mostly text-mined (18):
- AVP (arginine vasopressin)
- CRH (corticotropin releasing hormone)
- DRD4 (dopamine receptor D4)
- NGF (nerve growth factor)
- AMY1A (amylase alpha 1A)
- AMY1B (amylase alpha 1B)
- AMY1C (amylase alpha 1C)
- STS (steroid sulfatase)
- BDNF (brain derived neurotrophic factor)
- MAP3K8 (mitogen-activated protein kinase kinase kinase 8)
- HTR2A (5-hydroxytryptamine receptor 2A)
- KRT7 (keratin 7)
- NOS1 (nitric oxide synthase 1)
- SULT1E1 (sulfotransferase family 1E member 1)
- TAL1 (TAL bHLH transcription factor 1, erythroid differentiation factor)
- SCLY (selenocysteine lyase)
- IGAN1 (IgA nephropathy)
- MIXL1 (Mix paired-like homeobox)

Disease: Bedwetting
UMLS: C0270327
